# ZNF774 (zinc finger protein 774)

Organism: Homo sapiens
Source: ChEA3 tissue library, urinary
Content: genes co-expressed with the factor in samples of this tissue

Co-expressed genes (300):
HNRNPA1P54, OPRD1, MTO1, AP4S1, C2orf81, KIF6, FAM221A, ZBTB8B, OR7D2, CTCFL, KIR3DX1, ZNF674, C5AR2, HINFP, PAAF1, SLC25A45, SLC24A4, ADGRD2, CFAP107, PXMP4, KCNA7, RP11-307A17.2, SLC27A5, TMEM236, SLC26A8,
RILPL2, CA5B, RP11-586D19.1, SAG, XPNPEP3, KCNB1, TCEANC2, ZNF793, ZNF490, CEP43, RP11-169L17.3, TAF8, CASP16P, ZNF273, NPFFR1, RAD51D, ZNF470, LYRM7, SSTR2, GTF2IP7, ORC4, SVOP, GALR1, TCF23, FAM227A,
WDR31, RPS6KA5, ZNF556, EFCAB11, FAM186A, ZNF347, RP11-111M22.2, GPR82, STRC, C12orf76, ZNF891, ZNF765, ZNF70, RP11-551L14.4, MOGAT3, CRX, KCTD19, METTL21A, MYCBPAP, PCDHA9, ZKSCAN3, KIAA2012, SPP2, WTIP, A1BG,
FRRS1L, ZNF843, DNAL1, BCAS4, RP11-286N22.8, DNAAF1, CHST6, ZNF26, TLCD2, LRRD1, CFAP97D1, SLC25A16, NLRP12, HELB, ELMOD3, PIGL, CYB5R5, RP11-10O17.1, ZNF383, NWD1, NOS2P3, ZNF483, CYP1A2, ZNF829, GFOD2,
CATSPER2, CTD-2206N4.4, GK5, PDE12, C1orf167, FBXO48, SPN, TMEM239, C2orf92, PTGES3L, BEND2, OLA1P3, RP11-44F14.1, SV2C, RNFT2, OR51E2, SLC19A4P, GOSR1, MRPS17P1, HAMP, ZNF506, PLEKHD1, IARS2P1, MYH7B, MCF2L2,
TTC16, LRTOMT, ZNF382, ZNF169, ZNF568, ZNF549, MAPKAPK5, E2F3P2, ZNF665, CLN5, CEACAM8, CIMIP5, CSF2RA, USP8, CTD-3006G17.2, CTD-2521M24.4, CCDC27, ASB18, NIBAN3, HOATZ, SMG1P7, DNAH2, AACS, TSLIG3C, RP11-386I23.1,
LY9, SCAI, DRAXIN, CTB-134H23.3, IL12RB1, PPP5D1P, GFI1B, COL20A1, MPLKIP, L2HGDH, RP11-58E21.1, MS4A10, LRCH3, SIGLEC10, OTUD6A, ZBTB25, RBM22P2, AC008132.13, ZNF675, P2RX5-TAX1BP3, TMEM182, KRT42P, CA6, ZC3H12D, ABHD1,
RILPL1, CLN3, NKAP, ZNF557, TCEANC, CHST12, ZNF788P, RP11-226E21.4, USP29, CACNG8, ZNF200, GNRHR2, BLOC1S6, CRYBB2P1, GRM6, KLHL33, PRSS40A, RP11-270M14.1, NMNAT1, AGBL1, ARL11, CYP2B7P, DRC8, RP11-266L9.1, KCNMB1,
MORN3, MYLK3, MPV17L, DMBT1L1, CIROZ, CHRNB4, CIBAR1P2, SLC4A8, CCDC38, CATSPERB, CNR2, SLC4A5, MEFV, ZNF726, TERB1, ZNF429, ABCB9, RP11-809N15.3, RP11-570L14.1, KIAA1328, DCDC1, CTRC, SLC35A3, CDC20B, PCSK7,
USHBP1, PRLHR, FUT2, SNX29P2, RP5-1000K24.2, ZNF835, POLN, GOLGA6L22, CSPG4P12, PABIR3, ZNF8, AC156455.2, TBC1D27P, RP11-15G8.1, RP11-74M13.4, IZUMO2, CCDC125, C3orf62, RP11-77H9.1, FTO, TMEM266, ZNF430, WHAMMP3, ZNF345, ATP6V0A2,
ZBTB3, TPTE2P2, FAM9C, SAR1B, CDHR4, TMEM45A, SLC13A5, SLC25A53, DAND5, RNF115, SCAND2P, ZNF431, VPS53, INPP5B, SLC52A1, TOGARAM2, HEMK1, PCDHGA8, RP4-701O16.5, AP5S1, AGO3, SH2D3A, BNIP3P28, RBM28, MRNIP,
ZNF19, FAM74A4, DHODH, ATCAY, BCL2L14, MLANA, CCR4, FCAR, KLRD1, RNF222, RP1-34L19.1, SLC60A2, SLC5A5, WDR97, AC016712.1, CCL16, AC105339.1, PRAM1, ZBTB8A, DFFB, C8orf34, ELOCP33, NEK5, FBXL18, DNAJC24
